GO term: melanosome assembly
Species: Rattus norvegicus
Database: Gene Ontology annotations
Description: The aggregation, arrangement and bonding together of a set of components to form a melanosome, a tissue-specific, membrane-bounded cytoplasmic organelle within which melanin pigments are synthesized and stored.
Identifier: GO:1903232
Synonyms: melanosome formation
Parent terms: is a melanosome organization; is a organelle assembly
Aspect: biological process
Evidence codes: IBA biological aspect of ancestor; IEA electronic annotation; ISO sequence orthology; ISS sequence or structural similarity

Genes annotated directly (5):
- Rab38 (RAB38, member RAS oncogene family): involved in, IEA; ISO
- Abcb6 (ATP binding cassette subfamily B member 6): involved in, ISS; IEA; ISO
- Hps1 (HPS1, biogenesis of lysosomal organelles complex 3 subunit 1): involved in, IBA; IEA; ISO
- Hps4 (HPS4, biogenesis of lysosomal organelles complex 3 subunit 2): involved in, IBA; IEA; ISO
- Ap3b1 (adaptor related protein complex 3 subunit beta 1): acts upstream of or within, ISO
